H2-T3
Mus musculus, miEAA, miRTarBase mature

microRNAs (11):
mmu-miR-105, mmu-miR-150-5p, mmu-miR-291a-3p, mmu-miR-294-3p, mmu-miR-295-3p, mmu-miR-302a-3p, mmu-miR-302b-3p, mmu-miR-302d-3p, mmu-miR-3110-5p, mmu-miR-5125, mmu-miR-5127
